tick-borne encephalitis
Rattus norvegicus, Rat Genome Database disease ontology annotations

A viral infectious disease that results in inflammation located in brain, has material basis in Tick-borne encephalitis virus (Orthoflavivirus encephalitidis), which is transmitted by Ixodes ticks. The infection has symptom drowsiness, has symptom confusion, has symptom sensory disturbances, and has symptom paralysis.

Identifier: DOID:0050175
Synonyms: Central European encephalitis; European Tick Borne Encephalitis; Far Eastern Russian Encephalitis; Far Eastern TBE; Louping Ill Encephalitis; Russian Spring Summer Encephalitis
Parent terms: is a Tick-Borne Diseases; is a Flavivirus Infections; is a Arbovirus Encephalitis
Evidence codes: ISO sequence orthology

Genes annotated directly (2):
- Cd40 (CD40 molecule): ISO PMID:16463218
- Cd40lg (CD40 ligand): ISO PMID:16463218
